microRNA set: MKS1
Species: Homo sapiens
Database: miEAA, NPInter mature

microRNAs (9):
hsa-miR-1183, hsa-miR-1245a, hsa-miR-3138, hsa-miR-488-3p, hsa-miR-548t-5p, hsa-miR-3174, hsa-miR-363-3p, hsa-miR-136-3p, hsa-miR-922
